Organism: Rattus norvegicus
Source: Reactome, Enrichment Map gene sets
Note: members projected from human orthologs

Genes (2):
Sp1, Zeb2

Pathway: Regulation of CDH11 gene transcription
Identifier: R-RNO-9762293.1
